GO term: phosphoacetylglucosamine mutase activity
Species: Saccharomyces cerevisiae S288C
Database: Gene Ontology annotations
Description: Catalysis of the reaction: N-acetyl-alpha-D-glucosamine 1-phosphate = N-acetyl-D-glucosamine 6-phosphate.
Identifier: GO:0004610
Parent terms: is a intramolecular phosphotransferase activity
Aspect: molecular function
Evidence codes: IBA biological aspect of ancestor; IEA electronic annotation; IMP mutant phenotype; RCA reviewed computational analysis

Genes annotated directly (1):
- PCM1 (phosphoacetylglucosamine mutase PCM1): enables, IMP PMID:8174553; IEA; IBA; RCA (part of UDP-N-acetylglucosamine biosynthetic process; occurs in cytosol; has input N-acetyl-D-glucosamine 6-phosphate; has output N-acetyl-alpha-D-glucosamine 1-phosphate)
